Compound: PMID25726713-Compound-51
Species: Homo sapiens
Database: DGIdb

Targets (4):
- CDK4 (cyclin dependent kinase 4): TTD
- CDK6 (cyclin dependent kinase 6): TTD
- MTOR (mechanistic target of rapamycin kinase): TTD
- SMO (smoothened, frizzled class receptor): TTD
